Disease: morphine withdrawal syndrome
Species: Mus musculus
Database: Rat Genome Database disease ontology annotations
Description: This disorder happens in human morphine-addicted patients after stopping the intake of morphine. Intense symptoms including anxiety, irritability, and various physical manifestations such as sweating, muscle aches, and gastrointestinal disturbances start within 8-12 hours after last intake and lasts 7-10 days. In model organisms such as mice and rats, symptoms of morphine withdrawal include "wet dog" shakes, teeth chatter, jumping, and ptosis.
Identifier: DOID:9005111
Synonyms: morphine withdrawal disorder
Parent terms: is a opiate withdrawal syndrome
Evidence codes: IEP expression pattern; IMP mutant phenotype; ISO sequence orthology

Genes annotated directly (25):
- Oprm1 (opioid receptor, mu 1): ISO PMID:12814374 | ameliorates, IMP PMID:28818835
- Fyn (Fyn proto-oncogene, Src family tyrosine kinase): ameliorates, IMP PMID:28818835
- Creb1 (cAMP responsive element binding protein 1): treatment, ISO PMID:21171355
- Per2 (period circadian clock 2): ameliorates, IMP PMID:20434889
- Avp (arginine vasopressin): IEP PMID:3556459; ISO PMID:23805290
- Pnoc (prepronociceptin): ISO PMID:12093594 | ameliorates, ISO PMID:10680585; ISO PMID:15464192
- Galr1 (galanin receptor 1): IEP PMID:10882839
- Nr3c2 (nuclear receptor subfamily 3, group C, member 2): treatment, ISO PMID:25308750
- Ntrk2 (neurotrophic tyrosine kinase, receptor, type 2): ISO PMID:24055683; ISO PMID:32860885 | treatment, ISO PMID:26567727
- Bad (BCL2-associated agonist of cell death): IEP PMID:16496378
- Oprd1 (opioid receptor, delta 1): ISO PMID:12814374
- Slc1a2 (solute carrier family 1 (glial high affinity glutamate transporter), member 2): treatment, ISO PMID:14750980
- Pomc (pro-opiomelanocortin-alpha): ISO PMID:18180322; ISO PMID:23805290; ISO PMID:8883945
- Gfra1 (glial cell line derived neurotrophic factor family receptor alpha 1): ISO PMID:11798749
- Src (src proto-oncogene, non-receptor tyrosine kinase): ameliorates, IMP PMID:28818835
- Gria1 (glutamate receptor, ionotropic, AMPA1 (alpha 1)): ISO PMID:10822164; ISO PMID:19077125; ISO PMID:25716866
- Fos (Fos proto-oncogene, AP-1 transcription factor subunit): ISO PMID:11122358; ISO PMID:12814374; ISO PMID:9460759
- Trpv1 (transient receptor potential cation channel, subfamily V, member 1): treatment, ISO PMID:31998461
- Cartpt (CART prepropeptide): ISO PMID:26955782
- Dbi (diazepam binding inhibitor): disease progression, ISO PMID:15950760
- Egr1 (early growth response 1): treatment, ISO PMID:30550948
- Oprk1 (opioid receptor, kappa 1): ISO PMID:12814374
- Arc (activity regulated cytoskeletal-associated protein): treatment, ISO PMID:30550948
- Bdnf (brain derived neurotrophic factor): ISO PMID:24055683; ISO PMID:26567727; ISO PMID:30550948; 1 more
- Gdnf (glial cell line derived neurotrophic factor): ISO PMID:11798749
